doxorubicin
Homo sapiens, DSigDB

Evidence: PubChem bioassay activity

Targets (2):
- POLK (DNA polymerase kappa): Potency 26.6795 uM
- STK33 (serine/threonine kinase 33)
